# Ift46

Organism: Mus musculus
Source: miEAA, miRTarBase mature

microRNAs (4):
- mmu-miR-1195
- mmu-miR-3064-5p
- mmu-miR-3085-3p
- mmu-miR-3089-5p
